Gene set: PMC10137108__F1
Species: Homo sapiens
Database: Harmonizome dataset PFOCR Pathway Figure Associations 2024
Description: Contribution of various long non-coding RNAs and microRNAs in osteogenic pathways (Pathway Figure Optical Character Recognition, )
Study: PMC10137108
Link: https://pfocr.wikipathways.org/figures/PMC10137108__F1.html
Set type: pathway
Association: protein-pathway associations extracted from figures in published literature
Measurement: association by literature curation

Genes (11):
- SMURF1 (SMAD specific E3 ubiquitin protein ligase 1)
- LRP6 (LDL receptor related protein 6)
- APC (APC regulator of Wnt signaling pathway)
- HDAC4 (histone deacetylase 4)
- RUNX2 (RUNX family transcription factor 2)
- SMURF2 (SMAD specific E3 ubiquitin protein ligase 2)
- TAB1 (TGF-beta activated kinase 1 (MAP3K7) binding protein 1)
- MKKS (MKKS centrosomal shuttling protein)
- LRP5 (LDL receptor related protein 5)
- CTNNB1 (catenin beta 1)
- DLX5 (distal-less homeobox 5)
